MP_ABNORMAL_OVAL_WINDOW_MORPHOLOGY
Mus musculus, MSigDB 2026.2.Mm, Mammalian Phenotype Ontology

any structural anomaly of the oval opening on the medial wall of the tympanic cavity leading into the vestibule, close to the foot of the stapes

Exact source: MP:0004479

Members (5):
Chd7, Hoxa2, Pbx1, Pou3f4, Rpl38
